# PD057595

Organism: Homo sapiens
Source: Probes & Drugs

Targets (7):
- ADRA1B (adrenoceptor alpha 1B): biochemical pActivity 6.43
- ADRA1A (adrenoceptor alpha 1A): biochemical pActivity 6.43
- HTR1A (5-hydroxytryptamine receptor 1A): biochemical pActivity 7.24
- HTR1B (5-hydroxytryptamine receptor 1B): biochemical pActivity 7.24
- ADRA1D (adrenoceptor alpha 1D): biochemical pActivity 6.43
- HTR1F (5-hydroxytryptamine receptor 1F): biochemical pActivity 7.24
- HTR1D (5-hydroxytryptamine receptor 1D): biochemical pActivity 7.24
